Organism: Homo sapiens
Source: Enrichr library Rummagene transcription factors
Set type: gene sets mined from supplementary tables of open-access papers
Resource: https://rummagene.com/

Genes (27):
- ABLIM1 (actin binding LIM protein 1)
- ADIPOR2 (adiponectin receptor 2)
- ATP5PO (ATP synthase peripheral stalk subunit OSCP)
- BMP2 (bone morphogenetic protein 2)
- CACNA1H (calcium voltage-gated channel subunit alpha1 H)
- CASP4 (caspase 4)
- CASP5 (caspase 5)
- CCL7 (C-C motif chemokine ligand 7)
- CD276 (CD276 molecule)
- FGF16 (fibroblast growth factor 16)
- HHIPL1 (HHIP like 1)
- NUP153 (nucleoporin 153)
- OXTR (oxytocin receptor)
- PHYH (phytanoyl-CoA 2-hydroxylase)
- PLEKHG2 (pleckstrin homology and RhoGEF domain containing G2)
- PPIF (peptidylprolyl isomerase F)
- PPP4C (protein phosphatase 4 catalytic subunit)
- PRAF2 (PRA1 domain family member 2)
- PTGES3 (prostaglandin E synthase 3)
- RAF1 (Raf-1 proto-oncogene, serine/threonine kinase)
- RBM4 (RNA binding motif protein 4)
- SLC10A3 (solute carrier family 10 member 3)
- SMAD3 (SMAD family member 3)
- SNRPB2 (small nuclear ribonucleoprotein polypeptide B2)
- SPAM1 (sperm adhesion molecule 1)
- TGFB1 (transforming growth factor beta 1)
- TPBG (trophoblast glycoprotein)

Set: PMC7300082-41598 2020 66556 MOESM11 ESM.xlsx-Supplementary Table 10-CEBPD CEBPD
Study: PMC7300082
